pleomorphic adenoma
Danio rerio, Alliance of Genome Resources disease annotations

A gastrointestinal system benign neoplasm that is a located in the salivary glands.

Identifier: DOID:452
Synonyms: chondroid syringoma; chondroid syringomas; mixed salivary gland tumor; mixed tumor of the salivary gland; pleomorphic adenomas; pleomorphic salivary gland adenoma
Parent terms: is a gastrointestinal system benign neoplasm; is a adenoma; is a Salivary Gland Neoplasms; is a Complex and Mixed Neoplasms
Evidence codes: IEA electronic annotation

Associated genes (1):
- plag1 (pleiomorphic adenoma gene 1): implicated via orthology, IEA based on PLAG1 (Hsa)
